GO term: lysosomal HOPS complex
Species: Danio rerio
Database: Gene Ontology annotations
Description: Any HOPS complex that is part of a lysosomal membrane.
Identifier: GO:1902501
Synonyms: lysosomal membrane HOPS complex
Parent terms: is a vacuolar HOPS complex; part of lysosomal membrane
Aspect: cellular component
Evidence codes: IBA biological aspect of ancestor

Genes annotated directly (1):
- vps39 (VPS39 subunit of HOPS complex): part of, IBA
